Organism: Homo sapiens
Source: Enrichr library Rummagene kinases
Set type: gene sets mined from supplementary tables of open-access papers
Resource: https://rummagene.com/

Genes (1036):
PEBP1, H3-5, SETDB1, SGO2, ANAPC7, PHF6, CDC14A, CDKN1A, PPEF1, KIF4B, SETD7, ACTA1, SIRT2, DUSP5, PDE2A, KIF2A, PTPDC1, CDKN2A, PAK1, KIF1C, FBXL4, FYN, CSK, CETN2, TNIK,
PDE9A, SSH2, MAP3K13, H2BC21, RAB11A, CRB2, TNK2, PSMB5, CDC26, RBL1, LRRC61, WRN, ATP5PB, ANAPC11, UBA1, WT1, PPP2R5A, TLK2, CHAF1A, ESCO2, NUSAP1, KIF13B, CDK11B, H3-3A, HRAS,
PLK3, CDKN1C, HIPK3, CD180, GLI3, ROCK1, LRRCC1, PSMC6, CEP55, TAOK2, IGF1R, MPHOSPH8, DYRK4, TUBGCP5, CDK15, PSMB9, NUP85, MAP3K14, PPP5C, MCM5, CDK16, CKAP5, PDE4DIP, SMC3, TPTE2,
LIMK1, SRSF4, KPNA2, ITGB3BP, DUSP16, MCM3, CLK1, KNTC1, PARD6B, SIK1, CBX2, KRT4, SNRPG, PSMB2, PIDD1, LZTS2, SMC5, MAP2K2, RAB11FIP3, RBBP8, KNL1, TUBGCP3, ZNF354A, TAOK1, ZW10,
TNKS, SEC13, EPHB2, CDK17, MYLK2, UBE2N, CASK, KMT2C, CCNI, SMC2, LRRC43, ZWINT, SIRT1, EGR1, SMYD4, PDE6A, DSN1, PSME4, PSME1, KIF26A, MYO1D, TOP3B, BCL3, CDKN3, GAS2L3,
CDYL2, KIF1B, E2F3, PSMF1, ATAD5, G2E3, H2BC4, PAK2, PCLAF, CAMKK1, H4C9, CETN3, SETD1A, KIF3B, GSK3B, ARHGEF11, HMGA1, NIPBL, CDC25C, KIF5A, CENPL, PRMT5, CDKN2D, TSSK4, DNAJC6,
DMP1, SUMO3, TSSK3, MYH7B, CDC6, SP1, PRKX, ING1, KIF2B, LRRIQ1, CSPP1, H2BC11, REC8, MYO1G, CBX1, DUSP26, POGZ, PPP1CB, LRWD1, ARHGAP15, PCGF6, KIF21B, YEATS4, HCLS1, NCAPD2,
MAD2L1, BIRC2, PFDN6, NCAPG2, PPP2R5C, NAIP, PRKY, NEK7, DUSP15, DCLK2, UBD, PPP1R7, YY1, RPS6KA3, EHMT1, SAE1, SREBF1, WDR1, POM121C, NSD3, CCND2, ACTR3B, TSSK6, MYH3, CDK11A,
SPC24, CCNO, PARD3, MAP3K4, JAK2, STK26, NOTCH2, PSMD10, FOXM1, CHTF18, KMT2A, SPAG5, H2AC18, DUSP12, PIK3CB, LRRC57, KIF21A, PSMD13, CTTN, SUN2, MYL2, AKT2, STK38L, PSMA7, PSMD11,
FANCI, SPAST, PARP1, PPEF2, KIN, ORC6, ACTR10, RHOB, PLK5, CSTF1, GRK5, CENPE, ULK3, SNRPGP15, TIPIN, PDS5B, ANKRD65, SCRIB, TROAP, ZWILCH, USP10, PRKD1, ANK3, H2BC6, ALK,
MYO10, ANAPC10, KIF1A, MYO3A, CENPP, KMT2B, DYNLL2, SETDB2, RAD21, MYH7, TIMELESS, PDPK2P, PDE7A, PPP2R1B, RHBDL3, CENPT, CENPS, LIMD1, ANKRD61, TRIB2, DKC1, ILK, SRPK1, SEPTIN3, STK38,
MAP3K11, ANKRD60, MAPK1, SPC25, FANCG, PDE4D, PSMD14, ZNF143, MYO3B, DCLK1, MAPK4, KIF13A, KAT5, NUDCD3, ANKDD1B, FBXL14, SMC6, KIF26B, SMYD1, DYRK2, PDE5A, AKAP9, CASP3, DAPK2, TUBB4B,
RANGAP1, MYO5A, CDK6, TFAM, PRKD3, ANAPC1, PAK5, KMT5A, OIP5, PLK2, SRSF6, CHMP4B, E2F2, PDPK1, CDC25B, CENPH, FBXL6, LCK, ANKRD44, HDAC2, UBXN2A, FBXO5, PAK4, MCM2, UBXN11,
CENPI, ESCO1, DUSP1, UBE2D1, ANAPC5, HFE, RAD54L, KIF15, UBA2, TNS3, HJURP, RIPK1, CDC42BPA, TK1, NUP160, CCNG1, PSKH1, ANKEF1, JUN, WNK3, NUP188, CENPO, DUSP9, INSC, NUP54,
NUP42, PLK1, WAPL, SUV39H2, CAMK1, PDE11A, DST, GRK1, DUSP10, SMC1A, SMC4, AKAP8, CKS1B, KIF4A, H4C5, UBE2C, CENPS-CORT, KLF6, ASF1B, NUP153, RAD51AP1, PSMC4, DLL3, DUSP8, PPP2R3A,
ROCK2, CDKL5, PKN3, TOP2B, SIRT7, HMGB3, H2BW1, CAMK1D, CSNK2A1, LSM7, NUP37, PKMYT1, H4C11, MKNK2, FANCA, SHCBP1, CDK5, PCGF3, TTC28, NUP214, CDK4, ACTG1, HIPK4, EZH1, STAG1,
CDC23, ING2, H4C4, CDC42, BRAF, NUCLEOLIN, RAVER1, PSMB3, MYBL2, CSTF2, STYX, STMN1, JAG1, H4C14, ANKRD53, AMN1, CDC42BPG, SMYD3, PDE6B, RPS6KB2, PDE6C, FBXL22, H4C6, PSME2, PHF11,
MELK, RAB11FIP5, EXOC7, TUBGCP4, PSMD8, AXIN2, AKT1, PFDN4, MAPK3, BIRC3, USP45, TBCD, KIF12, RNASEH2A, STK10, MARK4, NUP155, RASD1, KIF22, TDRD7, UBE2A, FBXL7, KIF5C, PIMREG, RPS6KA1,
PPP3CB, TAF3, LRRIQ3, SREBF2, PSMB11, RRM2, IPO5, SIRT3, ERCC6L, CENPC, H2BC5, PTEN, RND1, IBSP, PRKCZ, CDK14, FKBP4, TUBGCP2, ATR, STIL, CCR10, STK11, NDEL1, RAN, BRCC3,
BMI1, MOK, MAP2K4, SEH1L, EMG1, H3C13, PSMA5, CASP7, RING1, NUP133, CLK4, CAMKK2, BUB3, DAPK3, BLM, FBXO39, DYRK3, CDC7, PDE4A, TNS1, MCM4, UBXN2B, NOTCH3, CAMK2D, KIFC1,
MAPK12, DUSP2, ARHGAP9, SETD1B, TRIB3, FBXL12, PDE10A, MYH4, CHFR, NUDC, MAPK15, KY, CENPU, RGS14, RAI14, GRK4, STYXL2, PARD6G, PSMD9, CLK2, MAP2K3, PAF1, NDE1, LIG1, LMNB1,
ANK2, CDK18, MYLK, PPP6R2, H4C12, MDM2, SRSF8, MAPK14, RANBP2, MIS12, PASK, TEC, WDR46, PIM2, DNAL1, IKBKB, SNAPC2, DYNC1I1, ARHGAP27, UBE2E1, H3C2, DMPK, MYL12A, CKS2, CDCA5,
STARD9, MAP3K8, TAOK3, NEK4, UBTF, CDC16, ANAPC16, MATK, PSMB4, CENPK, CLASP2, ECT2L, STK33, PIAS3, DNMT1, H4C15, ARHGAP12, KIF3C, PRP4K, H3C15, ANK1, PHKG2, MYL12B, PPP3CA, MOB1B,
H4C3, CDK1, BIRC8, NUP93, MAP2K5, ASH1L, VTI1B, FKBP1A, GAK, PRKG1, SUV39H1, CLASP1, CSNK1D, SNUPN, TRUB2, KMT2D, PARD3B, MYH8, PSMB1, MCM6, H4C2, XIAP, GPSM1, UBE2J1, CEP97,
ING4, DNAAF11, SPDL1, RAD21L1, AAAS, TPTEP2-CSNK1E, CCNA1, PPP2R5D, DUSP23, PPP2R1A, CHEK2, SRC, UBE2B, NDC1, CENPM, IRAK4, RTF1, MOS, SMG1, TSSK1A, NCAPG, H2AX, H3C14, CBX7, CSNK2A2,
MARK3, LRRK1, MAP3K1, RNF4, FKBP15, SH3GL1, NEK6, ACTL6A, NUP43, SMYD2, IPO4, DLGAP5, NRK, STYXL1, LRIG1, PTTG3P, PRKCI, PSMA2, NUMA1, PSMD12, PLK4, DYNLL1, CTH, CLIP1, SRSF5,
SMARCA4, KIF16B, GSK3A, MAP2K7, EWSR1, CENPQ, CTR9, HACE1, PAFAH1B1, LIMK2, DSCC1, SMC1B, UBE2S, SKA2, H2BC7, POM121B, LRRC59, E4F1, H4C16, SPOP, HMMR, CCP110, LGR5, MYO19, NSD2,
NSD1, H4C13, STK32B, TTN, STK32C, HUNK, SUMO1, MAPK7, FEN1, PARP4, STK40, PTTG1, CETN1, KDM2B, ERN2, NFYB, HMGB1, RFC1, TP73, PRKD2, CSNK1A1, CDK13, PKN1, FER, DCLK3,
MAP3K6, PRKAR2B, MAD1L1, CDK12, FKBP1C, MYG1, CDYL, NUP88, NUP35, PHKG1, SEPTIN12, PRKCA, PRKAR1A, MAP4K5, CDKL4, CDKN2B, RBBP7, PSMA6, CDK2, HMG20A, AHCTF1, PSMD7, UBE2K, ANKLE1, RALB,
PPP2R5E, RANBP6, TPR, PRKCE, TEKT2, PCGF2, PRKAA2, ACTL6B, FAH, DUSP29, CSNK2A3, DHFR2, SETMAR, SMYD5, CDK20, AR, SIRT6, PSME3, CSNK1G3, CCNB3, CDKN2C, OXSR1, COMMD3-BMI1, CSNK1E, PSMD4,
H2BC10, PPP2R5B, B9D2, PPP1R11, GPSM2, PSMD5, USP44, NUP210, PSMC5, FBXL3, ABL1, BIRC6, KIF18A, SMARCAD1, VRK1, CCNB2, CDKN1B, DYRK1A, AKT3, NKD1, LRRC46, UBE2NL, RPS27A, ASB7, GRK6,
REM1, RALA, DYNC1LI1, PIK3CA, CAMK2G, DNAAF1, LRRC56, FBXL17, H2AC19, BUB1, KDM2A, CPAP, LRRC9, CCNB1, SRSF2, CLK3, KIF2C, PDS5A, NEK3, RAI1, MUCL3, SIRT4, NEK1, PSMA1, RNASEL,
TRIB1, NUMBL, HMG20B, KDM6A, TACC2, PCP2, BOP1, HIPK2, KMT2E, CSNK1G1, TRIO, CCNG2, PDE7B, KIF7, STAG2, NUMB, KIF18B, NEIL3, HAUS1, SBK1, RAD51, BLK, UBE2D2, EPM2A, DUSP4,
CDK10, KIF11, CCND3, CSN3, PHF7, PDE4B, PKN2, ORC1, CAMK4, NRBP1, PSMB10, PARD6A, NSFL1C, CENPF, BORA, SRSF1, LYN, GTSE1, ING3, CHEK1, STK25, MCM10, SUMO2, NEK8, E2F1,
MCM7, PTTG2, TPTE, RASD2, CDCA3, SSH3, MAU2, CCND1, CENPN, CBX8, ARL3, KIF17, H2BC8, CDC42BPB, PATZ1, ZMYND15, BIN3, DHFR, KIF19, LRR1, KIF6, STK24, UBE2U, GAPDH, NUAK2,
PES1, ULK1, ING5, CDC45, MTOR, WEE1, EZH2, SIN3A, LEO1, E2F8, MAP3K2, FYRD1, PRKAR2A, LRGUK, TUBB3, PRKACA, FRK, EPHB4, NEDD9, CDK7, DYNC1I2, TONSL, ASPM, NUP50, LMNB2,
EBNA1BP2, PPP6R1, BRCA1, ANAPC4, PIK3R4, TSSK1B, CCNF, SS18L1, FN1, TNKS2, CDT1, PSMB8, TNS2, PARP2, ZNF367, CCNE1, RP1, MAST2, MAK, NEK5, CAMK2A, DYRK1B, NUP62, TYMS, CLIP4,
LRRC23, BIRC7, PRDM10, PSMB7, KIFC2, PBK, SYVN1, RAE1, OGT, H2BC18, EHMT2, CSNK1G2, CDC34, MYCN, KPNB1, PSMA4, NFKB2, ANAPC2, APC, DYNC1H1, ANKAR, RSKR, PPP3CC, TACC3, RFC4,
FBXL16, PPP1R12A, INVS, ACTG2, EEF1D, CRB1, H2BC13, DUSP22, BABAM2, DAPK1, CDK3, RNF2, PPP6R3, DYNC1LI2, KATNB1, KIAA1614, UHMK1, MYOD1, HMGB2, PPP4C, PTK6, H2BC26, RPS6KB1, RBBP4, PIM1,
INSR, PSMB6, KLF4, MOB1A, NUP107, CTCF, FBXL13, RIPK3, CDK9, MARK1, CHMP4BP1, H4C1, SP8, MTUS2, ALYREF, PAK3, H4C8, KIF27, MYH6, WTIP, KIF20B, LONRF2, MAP3K3, CENPB, CCNA2,
CCNE2, USP16, ANKDD1A, PPP2CB, DRC3, SSH1, UBA52, LRRC49, SNRPA1, CIB3, MAD2L1BP, HDAC3, RHOA, PSMD1, JAG2, CAMK2B, EGFR, SARNP, MYH1, MAP3K19, PSMA8, GINS1, POM121, DUSP3, PSMC1,
CNBD2, ESPL1, PSMD6, TERF1, BYSL, SEM1, PARP3, NEK2, RECQL4, PRKAR1B, CCNJL

Gene list: PMC8866333-13577 2022 675 MOESM3 ESM.xlsx-Sheet 1-Tab S2 Analysis Of Potential Interacting Proteins Of AURKB AURKB
Study: PMC8866333
